Structure: VB8
Species: Caenorhabditis elegans
Database: WormBase anatomy annotations
Description: Ventral cord motor neuron, innervates ventral body muscles
Identifier: WBbt:0004629
Parent terms: is a ventral cord neuron; is a VB neuron

Genes expressed here (18):
- ace-2 (Carboxylic ester hydrolase): WBPaper00049020
- acr-2 (Acetylcholine receptor subunit beta-type acr-2): WBPaper00060815
- acr-5 (Acetylcholine receptor subunit alpha-type acr-5): WBPaper00060815
- bnc-1 (Basonuclin zinc finger protein homolog): WBPaper00051453 | enriched, WBPaper00061651; WBPaper00066550
- ceh-12 (Homeobox domain-containing protein;Homeobox protein ceh-12): WBPaper00029115; WBPaper00060123 | enriched, WBPaper00061651
- cfi-1 (AT-rich interactive domain-containing protein cfi-1): WBPaper00051453 | enriched, WBPaper00066550
- cho-1 (High-affinity choline transporter 1): WBPaper00049020
- dbl-1 (Protein dbl-1): WBPaper00003401
- del-1 (Amiloride-sensitive sodium channel subunit alpha;Degenerin del-1): WBPaper00051453 | enriched, WBPaper00066550
- exc-7 (RRM domain-containing protein): WBPaper00058767 | enriched, WBPaper00061651; WBPaper00066550
- flp-3 (TPLGTMRF-amide): WBPaper00060815
- lin-39 (Homeobox protein lin-39): WBPaper00059042; WBPaper00060123; WBPaper00062521 | enriched, WBPaper00066550
- lin-41 (Protein lin-41): WBPaper00061922
- mab-5 (Homeobox protein mab-5): WBPaper00060123; WBPaper00062521
- pag-3 (Zinc finger protein GFI1 homolog pag-3): WBPaper00002800; WBPaper00005229
- unc-17 (Vesicular acetylcholine transporter unc-17): WBPaper00049020 | enriched, WBPaper00061651; WBPaper00066550
- unc-3 (Transcription factor unc-3): WBPaper00059042
- unc-6 (Netrin unc-6): WBPaper00002378 | enriched, WBPaper00066550

Genes expressed here: WBPaper00060123 (19):
- ceh-100 (Homeobox domain-containing protein)
- ceh-18 (Homeobox protein ceh-18;POU domain protein)
- ceh-20 (Homeobox protein ceh-20)
- ceh-21 (Homeobox protein ceh-21)
- ceh-30 (Homeobox protein ceh-30)
- ceh-38 (Homeobox protein ceh-38;One cut domain family member)
- ceh-39 (Homeobox protein ceh-39)
- ceh-41 (Homeobox domain-containing protein)
- ceh-44 (Homeobox protein cut-like ceh-44)
- ceh-48 (One cut domain family member)
- ceh-58 (Homeobox domain-containing protein)
- ceh-74 (Homeobox domain-containing protein)
- ceh-82 (Homeobox domain-containing protein)
- ceh-88 (Homeobox domain-containing protein)
- ceh-89 (Homeodomain-only protein)
- nsy-7 (Transcription factor nsy-7)
- unc-62 (Homeobox protein unc-62)
- vab-3 (Paired box protein 6 homolog)
- zfh-2 (Zinc Finger and Homeobox;Zinc finger homeobox protein 4;Zinc finger protein)

Genes expressed here: enriched, WBPaper00061651 (145):
MTCE.7, oaz-1, Y53F4B.51, C37C3.2, twk-48, lgg-1, blos-2, tbb-2, eef-1A.2, dnj-13, flp-9, C53C7.5, ccb-1, F14B4.1, fat-1, soem-1, mdt-26, hsp-4, C01C4.3, ZC155.2, txt-13, ttll-12, gem-4, hsp-16.2, F40A3.4,
snap-1, nssp-21, ldh-1, cdka-1, frm-1, vps-60, hsp-90, aqp-7, tpi-1, zip-2, ric-4, eat-6, R107.5, T01C1.4, chdp-1, F58B3.6, pab-2, ZK287.1, mec-12, oig-5, hxk-1, unc-108, aip-1, C24A3.2, F53C3.6,
mvk-1, let-70, ssb-1, cebp-1, pan-1, ipgm-1, K09F6.9, mec-1, ubql-1, unc-44, scp-1, hil-3, pgk-1, kpc-1, linc-7, nssp-12, cpx-1, K09F6.13, dhs-17, F17C11.11, unc-69, Y53F4B.14, unc-80, F53C3.4, nra-1,
tos-1, spc-1, tent-5, K09F6.10, unc-76, hsp-110, gpd-2, acly-1, lec-3, ubq-1, F26H9.5, par-5, unc-116, nanp-1, hsp-3, pdi-6, enol-1, flp-18, nssp-78, Y119C1B.3, Y55B1BR.6, M04F3.4, tba-2, xbp-1, rop-1,
his-72, aldo-1, sod-4, hmg-1.1, zig-8, rplp-0, dars-1, F54E4.4, F22B5.4, azin-1, mdh-1, cka-2, ftt-2, K07C11.7, F45E1.1, rilp-1, cgp-1, slfl-5, clip-1, hsp-1, rab-3, F08G5.3, twk-29, drap-1, unc-1,
mbf-1, C30E1.9, Y43F8B.2, ND6, T28D6.5, C05C12.6, lep-5, crt-1, T19C3.3, hil-2, F08D12.12, pygl-1, glb-22, flp-11, pdi-3, F41B4.3, ran-1, hsp-16.11, hsp-16.41, pck-1

Genes expressed here: enriched, WBPaper00061651; WBPaper00066550 (50):
F55C12.4, F47D12.3, nlp-71, F35A5.8, twk-46, VM106R.1, madd-4, mihp-1, hex-1, his-24, F52A8.3, DH11.5, F38B6.2, pfk-1.1, ZK622.5, dmsr-2, C13A2.12, F38B6.17, hsp-70, zyx-1, gpc-2, mfsd-6, nlp-15, nrx-1, F43C9.2,
twk-49, gpr-158, cle-1, lin-15B, unc-41, unc-13, nlp-9, nlp-58, lin-15A, asic-1, C35B1.2, W05H12.1, lgc-31, vnut-1, nlp-21, dap-1, gar-2, jnk-1, tsp-7, W02C12.2, nep-21, snt-1, snb-1, twk-30, twk-43

Genes expressed here: enriched, WBPaper00066550 (185):
K11H12.7, ttbk-7, pfkb-1.2, trp-1, C04E6.7, vab-1, twk-40, lact-5, B0361.4, unc-58, F29B9.12, F26A3.4, Y54E2A.10, phac-1, C01F1.6, zoo-1, C09G1.4, T02E1.8, slo-2, calm-1, tlp-1, rskd-1, linc-25, H10E21.5, pck-2,
flp-16, pxd-1, egl-10, T28B8.1, Y67D8C.9, ccep-135, unc-54, tns-1, Y46D2A.1, nep-11, bug-1, Y32F6A.4, rpy-1, C47E12.12, pmp-3, sulp-2, tre-2, C26D10.6, cutl-19, far-1, ina-1, F35H12.1, kvs-1, T10C6.7, pdfr-1,
twk-7, far-2, trhr-1, sca-1, Y76B12C.9, F36G3.2, cls-3, twk-13, ercc-1, rgs-4, ZK1320.13, gcy-12, kin-1, unc-112, ztf-26, sax-7, F47F2.1, zig-10, nssp-57, W06F12.2, M03E7.1, F46C8.3, bar-1, Y53F4B.45, mgl-3,
F13E9.11, tpst-1, mig-1, F57B7.2, mbl-1, acr-15, ret-1, dmsr-5, R04E5.8, F58F9.1, F02A9.7, F43G6.4, C44H4.6, pde-4, T13H5.1, F47G4.4, F39E9.7, F57B1.5, tag-68, lgc-46, sos-1, unc-53, F26F12.3, hum-1, D2085.7,
unc-77, sto-6, nlp-14, egl-30, W02B8.1, T14B4.8, H35B03.1, rpl-17, cest-19, cal-2, C54G7.1, clh-2, linc-35, lgc-57, C11H1.7, K01F9.2, npr-37, F19C6.3, npr-43, nssp-19, T19C4.5, syg-2, twk-35, F14B6.2, vab-23,
tlk-1, tbc-17, T15B12.1, Y97E10C.1, C08G9.1, nssp-70, C47E8.3, dop-3, prk-1, vab-9, sng-1, rfip-1, dnj-5, nca-2, pqn-52, lelo-2, hecw-1, gta-1, cutl-17, glb-7, cnnm-3, kvs-2, crb-3, F08F3.1, glb-2,
mca-3, unc-2, marc-5, R13H4.5, acox-1.5, tag-180, cdh-1, cla-1, dmsr-4, T05H10.8, ncam-1, seb-3, feh-1, C44B11.6, T23F2.3, C18A11.1, F59B8.1, ben-1, pezo-1, frpr-13, slc-17.2, gnrr-4, F54E4.3, vab-8, nssp-20,
K09E4.4, ncx-2, Y18H1A.18, F02A9.1, M03F8.6, tol-1, acs-2, nssp-11, lron-3, K03H6.5
